Organism: Homo sapiens
Source: HumanCyc, ConsensusPathDB

Genes (8):
- ENPP7 (ectonucleotide pyrophosphatase/phosphodiesterase 7)
- SAMD8 (sterile alpha motif domain containing 8)
- SGMS1 (sphingomyelin synthase 1)
- SGMS2 (sphingomyelin synthase 2)
- SMPD1 (sphingomyelin phosphodiesterase 1)
- SMPD2 (sphingomyelin phosphodiesterase 2)
- SMPD3 (sphingomyelin phosphodiesterase 3)
- SMPD4 (sphingomyelin phosphodiesterase 4)

Pathway: sphingomyelin metabolism/ceramide salvage
